Organism: Rattus norvegicus
Source: Reactome, Enrichment Map gene sets
Note: members projected from human orthologs

Genes (18):
- Atm (ATM serine/threonine kinase)
- Chek2 (checkpoint kinase 2)
- Ehmt1 (euchromatic histone lysine methyltransferase 1)
- Ehmt2 (euchromatic histone lysine methyltransferase 2)
- Ep300 (EP300 lysine acetyltransferase)
- Jmy (junction mediating and regulatory protein, p53 cofactor)
- Kmt5a (lysine methyltransferase 5A)
- L3mbtl1 (L3MBTL histone methyl-lysine binding protein 1)
- Mdm2 (MDM2 proto-oncogene)
- Mdm4 (MDM4 regulator of p53)
- Prmt5 (protein arginine methyltransferase 5)
- Rps27a (ribosomal protein S27a)
- Smyd2 (SET and MYND domain containing 2)
- Tp53 (tumor protein p53)
- Ttc5 (tetratricopeptide repeat domain 5)
- Ubb (ubiquitin B)
- Ubbl1 (ubiquitin B like 1)
- Ubc (ubiquitin C)

Pathway: Regulation of TP53 Activity through Methylation
Identifier: 10186283
